Organism: Homo sapiens
Source: Harmonizome dataset CORUM Protein Complexes
Set type: protein complex
Association: protein-protein complex associations from curated complexes
Measurement: association by literature curation

Genes (9):
CCNA2, CDK2, POLA1, POLA2, RFC1, RFC2, RFC3, RFC4, RFC5

Set: RC complex (Replication competent complex)
Link: http://mips.helmholtz-muenchen.de/genre/proj/corum/complexdetails.html?id=1003
